# PMC6507321-ol-17-06-5425.nxml--RUNX1 RUNX1

Organism: Homo sapiens
Source: Enrichr library Rummagene transcription factors
Set type: gene sets mined from supplementary tables of open-access papers
Resource: https://rummagene.com/

Genes (21):
ALK ATR CDK12 CDKN1A CSF1R ERBB2 FANCA FANCC FANCG FGFR2 FYN HRAS KIT MAP2K2 SDHB SLC2A2 SMARCB1 SUFU TP63 WAS XPC

Study: PMC6507321
